Organism: Caenorhabditis elegans
Source: Alliance of Genome Resources curated wild-type expression

Genes expressed here (4):
- egl-18 (Putative transcription factor egl-18): (Nematoda Life Stage, in situ reporter) PMID:11532911
- elt-6 (Transcription factor elt-6): (Nematoda Life Stage, in situ reporter) PMID:11532911
- hlh-2 (Helix-loop-helix protein hlh-2): (Nematoda Life Stage, immunohistochemistry) PMID:9187144
- med-1 (GATA-type domain-containing protein): (Nematoda Life Stage, in situ reporter) PMID:11463373

Structure: MSppapa
embryonic cell
Identifier: WBbt:0006611
Parent terms: is a embryonic cell
